GO term: nuclear-transcribed mRNA catabolic process, nonsense-mediated decay
Species: Arabidopsis thaliana
Database: Gene Ontology annotations
Description: The nonsense-mediated decay pathway for nuclear-transcribed mRNAs degrades mRNAs in which an amino-acid codon has changed to a nonsense codon; this prevents the translation of such mRNAs into truncated, and potentially harmful, proteins.
Identifier: GO:0000184
Synonyms: mRNA breakdown, nonsense-mediated decay; mRNA catabolic process, nonsense-mediated; mRNA catabolism, nonsense-mediated; mRNA degradation, nonsense-mediated decay; nonsense-mediated mRNA decay; nuclear mRNA catabolic process, nonsense-mediated decay
Parent terms: is a nuclear-transcribed mRNA catabolic process
Child terms with annotated genes: nuclear-transcribed mRNA catabolic process, 3'-5' exonucleolytic nonsense-mediated decay (2)
Aspect: biological process
Evidence codes: IBA biological aspect of ancestor; IEA electronic annotation; IMP mutant phenotype

Genes annotated directly (6):
- AT2G39260 (regulator of nonsense transcripts UPF2): involved in, IMP PMID:22353561; IEA; IBA
- DCP2 (decapping 2): involved in, IEA
- ELF9 (RNA binding (RRM/RBD/RNP motifs) family protein): acts upstream of or within, IMP PMID:19376936
- LBA1 (RNA helicase): involved in, IMP PMID:19181858; IEA; IBA
- SMG7 (Telomerase activating protein Est1): acts upstream of or within, IMP PMID:18544632 | involved in, IBA
- UPF3 (Smg-4/UPF3 family protein): acts upstream of or within, IMP PMID:16098107 | involved in, IMP PMID:19181858; IEA; IBA

Genes annotated directly: involved in, IBA (4):
MAGO AT1G28260 ABH1 AT5G37160

Further genes annotated to more specific terms (2):
- AT3G46960 (RNA helicase, ATP-dependent, SK12/DOB1 protein)
- AT1G76630 (Tetratricopeptide repeat (TPR)-like superfamily protein)
